# P2ry2

Organism: Mus musculus
Source: miEAA, miRTarBase mature

microRNAs (2):
- mmu-miR-329-3p
- mmu-miR-362-3p
